N-Benzolsulfonyl-sulfanilsaeure-amide
Homo sapiens, Probes & Drugs

Targets (6):
- CA1 (carbonic anhydrase 1): biochemical pActivity 6.99
- CA12 (carbonic anhydrase 12): biochemical pActivity 7.17
- CA2 (carbonic anhydrase 2): biochemical pActivity 7.31
- CA4 (carbonic anhydrase 4): biochemical pActivity 7.07
- CA5A (carbonic anhydrase 5A): biochemical pActivity 7.64
- CA9 (carbonic anhydrase 9): biochemical pActivity 7.28
